Organism: Homo sapiens
Source: Enrichr library ENCODE TF ChIP-seq 2015
Set type: target genes near binding peaks of a transcription factor in ChIP experiments
Resource: http://genome.ucsc.edu/ENCODE/downloads.html

Genes (1466):
LIMS1 CFAP68 TXNDC11 FEM1B NOP53 PSMD11 OSBPL11 ABCB7 RPL14 TYSND1 SYN2 LOC100507501 METTL2B RRP15 ZBTB45 TEFM ZNF519 SETD6 EIF4EBP2 USP15 RPL7A ZNF35 AHR HNRNPR CEP350
NFX1 TMEM41A ATG16L2 SUV39H2 COPB2 METTL18 DTL HSPA4L TUBGCP3 WDR31 MPHOSPH6 ZC3H18 QARS XXYLT1 SDHC DNAJB9 NEXN FAM221A SURF4 FBXL18 LRCH3 RHOV GYS1 SEC23A TM7SF2
TMEM183A FAM117A FARSA SASS6 CERS5 PCYOX1 ACO2 MRPL21 UBE2S NCBP3 MRPS9 HPS4 ZC3H10 ABHD12 RANBP6 GTF2H3 GPCPD1 C11orf71 PIGK FGF14-IT1 KNL1 VAC14 METTL9 RPL39 MTHFD1L
NCAM2 PCNX1 B4GALT7 CORO1C CHAF1A SMAD5 ZYG11B ELP3 RCN2 AGRN YDJC ABHD5 BLOC1S6 TAF12 NRP2 CPNE1 JMJD6 FSCN1 C12orf43 CILK1 RBM17 ACAD10 NTMT1 NEK4 EGLN2
TRIAP1 IRF6 IRS2 NDFIP1 POLB AAAS DARS2 PGD YLPM1 MESD RBM15B RSAD1 NOSIP CWC22 SERTAD2 RNF103 RNF130 LDAH ZNF784 AKR1A1 NSUN3 ATG14 TRIM33 TOMM6 SPTLC1
ITCH GLS ZNF551 PPP2R1B UNC5B TRIP6 LOC730101 SF3B3 ATIC LRP11 CDO1 SNRK ANKRD11 BPGM MRPS34 B3GALT4 BRAP TJAP1 SSBP1 TIMM44 HNRNPA1L2 WRAP53 ADGRV1 CHKA SYCP2L
KIAA1586 PMS2P5 NDUFS3 DDX42 TMED1 YWHAH SCFD1 COX16 LOC285375 CITED4 SLC7A5P1 CDK11A PTPN13 MKRN2 FBXO21 GUSBP1 DCP1A PAXBP1 NDUFV3 MIR4519 LOC100289361 MAPK14 NOL10 PLEKHM3 LOC100288069
EIF5 STMP1 BCKDHB HPDL UBE2D1 SNHG20 TGS1 ZNF266 LOC100506233 PPP6C FAXC PSMC2 KLHL7 TEX10 MED6 EPB41L5 GGCX RBM23 DCAF15 HAUS2 CCDC80 GPS2 MRPS16 VPS33A UBAP1
CTCF MRM2 HNRNPD MYNN TAB1 INTS13 PARD6B PSMG3 LOC648691 ZNF677 LOC100506083 AKAP13 WASL PSMD8 INTS12 HLCS YIPF3 HUS1 TMEM9B SLC25A6 RNF10 SIRT1 TEX30 SUMO1 TUBB4B
PEX3 APMAP XRN1 C1D SNX18 STK16 MNT DNMT3A FANCA MED26 RPS28 ZSWIM6 HEBP2 DELE1 NDUFV2 CEP135 DNAJC8 LOC100131067 REXO1 FARP2 TRNT1 HNRNPA3 FAM168B MRPL58 ILF2
ELF3 SIRAL1 PCBD2 GTF2F2 DENND6B SRRM3 THUMPD1 ATP13A1 SYAP1 ZNF33B GPAM TSR2 DDI2 BLTP3A DNTTIP2 CYC1 MAN1A1 SLC71A2 COPB1 MED23 BRD3 TMEM126A UBE2W SNHG15 MTG1
ATP6V1G1 MAU2 RPL36AL RPL35 ETAA1 ZNF326 ITGB5 BRIX1 TMEM39B WDR33 BAZ1B LOC401397 RPS27L PPP4R3B DUSP11 ETHE1 MRPS17 DSG2 SLC71A1 TMC7 SF3A2 ARL5A NAA50 RNASEH1-DT MRTFA
DNAJC30 MCM5 TOP1 FAM32A KLLN NOP58 PPTC7 LINC01547 YTHDC2 NAGPA NELFB RRP1B IRF1 ZNF391 GUSB ATF4 EIF4E2 BRF2 DGAT1 TRAPPC8 MRPL15 EIF3G TIMM29 VPS13D MAP2K2
B4GALT4 IER3 ATRIP ETF1 BCL2L11 TMBIM6 HAPSTR1 NXF1 AFF4 SLC2A8 PSMB4 RIOX1 SRRM2 CRKL DYNC1LI2 AGO3 MRPL49 LOC645431 ARL8B FOSB GUF1 EXOSC8 EEF1E1-BLOC1S5 RBM12 MRPL27
TNFRSF21 NUP107 EEF1E1 PRKAB2 R3HCC1 TKFC ERMARD TMEM183BP EIF1AY UNG SLAIN2 WDR43 INTS10 RNF169 CCT5 CCT6B ALKBH2 ACTR3B C1QBP DOCK8 PEX12 DRG2 ADPRM KLF10 ZNF767P
ZMAT4 GRPEL2 RHOT2 SKP1 FBXO34 TIMM22 NUDT9 ANK3 ABHD3 AVL9 SLC30A6 SF3B1 CRBN ERRFI1 ZWINT TDP2 EEF1AKMT2 AACS FAU WASHC2EP NUDT1 COG2 DNAJC25 ANAPC16 BCL6
NHERF1 CD99L2 BBS10 GCLM ADPGK NDUFAF1 ZNF3 C18ORF21 PTEN SMIM8 GLRX3 NEK9 PHB2 KDM3B CCDC138 PCLO WDR48 MANBAL CCDC25 CCDC180 KYAT1 SNAI1 INKA2 LOC253039 PRMT5
ACLY ZNF271P SACK1D NT5DC1 ZNF425 PAK4 MYBL2 CCNK IPO11 MAT2A DPY30 WDHD1 AKAP8L GALNT11 GDI2 DIAPH1 MERTK EIF2B1 DUS4L GNAI3 LOC728392 SEPTIN7P2 CDCA5 RELT NCSTN
SNX13 CARNMT1 MRPS11 UFL1 U2AF1 TATDN1 C21orf91 VASN INTS5 ERLIN2 CCNJ RAD1 ZSCAN23 AFG3L1P OSGEP NME1-NME2 RECQL5 PSMC5 CSTF3 NUDCD3 PIAS4 TFIP11 EHD3 ANAPC2 ORAI1
LAMP1 PSMD1 ZKSCAN1 ATAD2B USP53 RRS1 MACIR KLHL27 DDX54 KBTBD4 FBXO38 RPAP2 RARS2 RSL24D1 TST IER5L EP400 BNIP1 ZNF101 LOC284385 HMGXB4 SAR1B NADK2 PELI2 SOCS4
TRMT61B STK24 NUP85 FOXO1 ARL14EP ATF7IP2 NELFCD RBPJ CFAP20 FKRP TBC1D19 ATRX TPST1 KIF5B PKN2 REXO4 MDH2 MIR3615 TK1 SYP EME2 VTI1A MIR320A PTOV1 LOC100507299
POLR2L NEURL2 CNTLN PER1 CPSF1 CLHC1 PSMC6 TCERG1 PDS5A ZNF593 SPC24 MIR4453HG TSC1 CYB5R5 SCAND3 NDOR1 C2CD5 PDE5A PRKAA1 COG8 HMGB1 PSIP1 C1orf74 ANAPC11 NIP7
DCAF10 FRA10AC1 GINS1 MNAT1 STXBP5L EIF2S3 ULK2 POR CCND1 E2F7 CLDN3 NSMCE2 SURF6 RPL27 EMG1 TATDN2 POLR1A DMAP1 PDS5B SNRPF ZMPSTE24 STARD5 SAE1 TRIM52 POLR3C
OVCA2 MRPL39 RNASEH1 FMNL2 THADA DYNLL1 YBEY SMC5 PPWD1 MAPK6 PGRMC1 SHLD1 PEPD SPRYD4 CTU2 DYNC2I2 ZNF260 SNRNP27 NR2C2 USP6NL ZCCHC8 PGBD1 RIDA GRM2 FASTKD5
APEX1 PSMB7 RPL18 HELLS CDK12 BCAS2 ZCCHC4 PRAME KCNH1 IL4I1 ZNF486 USO1 FANCD2 ABCA17P GON7 ZNF589 TOMM22 SCO1 HSP90AB1 GGA2 ATG16L1 MBTPS2 MYO5C UBA2 RAF1
TALDO1 FAM43A RCBTB1 HSPA14 NOTCH2NLA ZFAND1 TMEM170A SRSF9 PCNP GMPS DEPDC1 FBXL5 TIMM8B ZNF26 PRPF3 LSM1 PDAP1 KLHL12 STRIP2 MRFAP1 FBXO22 THUMPD3 PARN RPL26 LOC100499484
MIR4707 ZNF543 IDH3B RBM27 LINC00052 KPNB1 SMAD1 DHFR COPS4 EIF1B CLDN1 TRAPPC6B C2orf69 SLC49A4 THOP1 THAP5 ARL5B LOC283089 TPCN1 PAGR1 NOP56 HNRNPUL2-BSCL2 YIPF6 DENND10P1 COQ10A
MARCHF5 SMG8 LSM10 XPO6 LRRC8A FRS2 NDUFAF5 RLF CHUK PTCD1 RHBDD1 NEAT1 MCU NUTF2 CDC37 MPLKIP ME2 TRMT10C COQ5 DNAJA2 ZMYM5 PHF14 WDR18 OTUD7B NOLC1
ETV5 DIPK2A ZC3H15 PRKRIP1 FLJ33065 MKNK2 RND1 MRPS33 XTBD1 RBM14 NOM1 RIPK2 RABEPK LEPR EMC9 XRCC4 RAN HERPUD2 THOC1 C17orf75 MRPL47 RNF7 ZNF789 CCDC43 ZNF770
FEM1A FAHD2A BOLA1 FAF1 DTWD2 CGGBP1 VAMP1 BEX4 RPP38-DT ZC3HC1 RABGAP1L LOC729156 DBF4B PRPF6 USP25 ART5 ODC1 LOC100130691 CEP68 PLAGL2 SMG5 AGK CIAPIN1 DRG1 PAF1
ELOA MRPS24 ZNF660 SAFB MED21 ZNF148 ASF1B CCDC134 SLC9A1 IRF2BPL NUP160 GATD1 ORC5 RNF4 RNF8 TFAM APBB2 KLHDC4 ZSWIM4 LMO4 STYXL1 RAD50 GPATCH3 HMGXB3 LOC440356
KCNQ1OT1 MTERF1 C5orf34 TMEM192 PJVK NSL1 FASTKD4 HNRNPA0 CHCHD7 FAF2 CDC14A JMJD8 LOC100507217 TFPT COQ9 ZPR1 DCBLD2 DPY19L3 ACOT7 LOC728613 TUFT1 RPS7 STIP1 REL LOC100507240
SS18 GLCCI1 XPNPEP3 TTC21B ATL2 ZNF282 CCDC6 WSB1 PPP1R15B MRPL12 CLCN7 PSMD12 TTC17 LPP DTWD1 MRPL13 SLC7A5P2 DNAJA1 SERPINI1 AP5S1 CBX4 UBB PLCG1 USF1 TRPM4
ERP29 NMT1 G3BP1 COX11 SLC5A3 MRPS10 SELENOT SLC20A1 AHSA1 LUC7L3 VPS72 DIMT1 SMCR8 CENPO HELQ STAU1 PDHB STIL GINS4 SFRP1 PLK2 WDFY1 GOLT1B METTL2A RPS25
COX10 YAE1 TAF15 ZFC3H1 ERN1 C8orf76 SGO1 EIF4H HBEGF IDI1 TMEM128 LEMD3 OAZ1 AHI1 LOC641298 CHIC2 TAF8 SRSF6 RPL7L1 RBX1 DDX27 DENR SMDT1 TUBB6 TUT7
RPS11 LEO1 PGBD2 GTF2H1 E4F1 GATAD1 VWA5A SYN1 CUL3 LIN52 TMEM267 TBL3 NAA38 DNAJC25-GNG10 CDH1 ADPRS MMUT MTERF4 PCCA RBM34 VPS18 SEPTIN7 HASPIN STX18 GATC
PIGG PPM1G BCL2L13 LOC100505676 TRMT11 MED4 UTP11 LBH RABL6 TAF10 NMNAT1 CEBPA NFKBIA SECISBP2 LOC100131564 TMEM79 GOLGB1 LINC00471 UBE2A SMNDC1 CHEK2 CAMLG UMPS NT5DC3 PRKAG1
MARCHF6 EMC3 STRAP HAP1 ZNF8 IDE JPX YPEL1 TRIM59 EZH2 CLTA ZNF619 MOB1A PCID2 TSPYL2 ABHD10 XRCC6 NME6 NOC4L THSD1P1 NUCLEOLIN SYNRG CCNI IPO9 ECI1
ZNF621 STK17A ATP1B3 SBF2 LOC150776 PDF SNX16 UBR7 GADD45B TNKS2 DHX8 VCPKMT FAM149B1 LRRC57 SMAP1 PPP2R2A NDUFB9 PDLIM5 MOB3A RPS8 DDB1 PNP TMX4 CALM1 PUF60
ACTL6A QRICH1 DENND10 AP2A2 CENPK UPF1 ZNF426 GLYR1 SPTAN1 STAG3L4 SSNA1 SNX19 MDN1 FAM86HP HTT DDX47 SLC19A2 GSTCD DDX6 UQCRC1 LINC02872 ALDOC FOSL2 FNTA CHMP1B
FIBP MAP2K3 SLX9 USE1 FOXRED1 TMEM101 HSF1 CTNNB1 POLR2C HEXA-AS1 CIP2A TRUB1 UBE2V2 RECQL PPID LMTK2 MRPS21 POLE ULK1 PTCD3 RNF139 RPL28 SKA3 SLC25A3 GADD45G
FNDC3B TRIP4 GSS CCDC121 BMAL2 NCAPH2 EIF4G3 ANKFY1 PCDH10 CRK HJURP BZW2 SAP18 INTS7 ATP5F1B WDR11 RND3 AP1G1 MED28 DUT MED9 VMA12 CENPL PMPCA ZNF254
ZSCAN21 CUL4A DOLK ITGB1 CWF19L2 AGFG1 RBM14-RBM4 MED1 PRSS50 BBS1 CAVIN1 KMT5B EIF2B3 ZCCHC3 RSRC2 LOC285074 STEAP2 TBC1D31 TTI1 CPAP NME1 PHKB EIF1AD MBTPS1 TMEM203
WDR70 PARL ACSF3 ZYX ST7-OT4 LUZP1 FRAT1 KHDC4 RABEP1 CHCHD1 TBCE ACAD9 GABPB1-IT1 PIAS3 PGAM5 NKAIN1 ATAD2 ATP5PB NEMP2 PGS1 ITGAV DVL2 PTAR1 CPSF4 API5
WDR53 ZNF517 NBEAL1 DNAJC10 POLDIP3 LOC652276 ZSCAN12 THAP6 RCE1 EME1 CHAMP1 BMS1P4 ZNF610 SMC3 MRPL37 ZC3H12A GLRA1 RSRP1 TMEM18 CDKAL1 TM2D3 NOL9 SMC4 SEC14L1 TMEM39A
ADGRL2 ATG4D MIR1181 PDCD6 XRCC2 FBXL17 RPL4 MCMBP EIF2D HEATR5A MIF4GD LOC100507266 CCDC8 S100A13 ARF1 CCT6A NSUN7 RFT1 LOC100287042 VPS4B EFNB1 PGM2 ASH2L RHOB LOC401980
COMMD4 BUD13 POLR1C TVP23B RPL13 ASL ZNF302 KHDRBS3 MARVELD3 GPHRB DIP2B DDX51 ATP1B1 DDX19A UBR4 UGT3A2 MINDY2 AGPS CAB39 MAP1S PGAP4 AP5Z1 XRCC5 ATR THOC5
WASHC2A SLC25A33 USP10 CENPQ ARF6 RIMOC1 ANTKMT MARCHF7 TMEM169 GABPB2 ZNF830 VPS11 RBM25 PPP1CC LOC100507564 PHLDA1 SPTY2D1 DHCR24 LOC100132774 CYRIB LOC100507250 MTF2 MEF2A MRPL22 ORC3
UBR3 NOCT POLR1F TERF2 TSEN2 BUD23 ARL4D KLHL11 CPEB3 RSBN1L SNHG32 PET117 RPF1 TATDN3 LRRC8B MCCC2 RPTOR SDC4 C12orf57 CCNYL1 LIN7C METTL1 CSNK1G3 U2SURP PPP4R3A
DPY19L4 TMED9 RPLP2 UQCRQ ROMO1 ANAPC10 MRPS27 HMGCL RPS16 POLR2J4 INTS14 CLNS1A HBS1L ATG5 PTPN9 CYB5R4 MTIF2 TBC1D14 EIF3L PIP4K2B ASAH2B BCAT2 SUPT4H1 BRPF1 ATXN2
MIX23 CAPN5 AEN B3GLCT MTMR7 WASHC5 HNRNPM ECD DERA SLC35A3 NUFIP2 ADAT2 ZNF141 FGFR1OP2 ZBED11 MRPS30 NUP188 PECR MYSM1 ARMC1 PDZD8 ACSL3 UPF3A SNRNP40 EXOSC9
RPP25L MIR611 TOMM70 CISD2 CCNG2 SART1 UBE2Z NIF3L1 H4C12 BYSL EMC4 CDK11B DBF4 NEFM VGF METTL23 DUS1L TRAF6 CASP3 ZNF461 OGT MCM2 PTTG1 PARPBP ORC1
UNC50 RBM45 TAF11 RNF166 EDF1 ENTR1 TNFAIP8 HNRNPUL2 CACYBP AFG2B BDNF-AS SF3B5 TRAM1 PPRC1 IMPACT LOC100133612 KRR1 COPS7B RRN3 RPS4Y1 SRBD1 ZMAT2 IARS1 DNPH1 NELFA
MAGOH OSBPL8 TAX1BP3 ALG5 NRARP SLC39A9 METTL25 ELAC1 PMS2 RMND5B CDC6 SBNO2 ZNF626 EPC2 ZCCHC9 MSRB2 TACO1 GPBP1 COA5 ZNF300 ANAPC1 MRPS14 CRLS1 CCDC57 CENPH
UCHL1 DDX46 KCTD5 ZNF22 SLIRP SAR1A ZFP42 HINT3 ZNF749 COMMD10 METTL16 POFUT1 RPRD1B RCHY1 UBXN2A CDCA7L ZSCAN9 LOC284408 MALSU1 NCAPG NFS1 SGPL1 ZKSCAN7 TOP3B ZNF397
EIF3D PSMG3-AS1 S1PR3 UBA3 UQCC3 VPS25 NUP133 FAR1 BOLA3 RACK1 LOC729013 HM13 SAP30BP PSAT1 GOSR1 CYCS DPP8 MRPL46 UBA52 OXNAD1 MAP3K7 PSMA4 FOXRED2 CCDC126 NSRP1
IDH2 BMS1 SAFB2 POGLUT1 UQCRFS1 RBM22 CCT8 SH3RF1 ZBTB1 CHERP DNAJC13 SLC9B1 PDSS2 RFXANK INTS1 WDR77 DSTYK NEUROD4 CEP76 PACRGL ASPSCR1 TMEM179B SIK1 EPHB2 ZSCAN30
COA1 CANX ZNF629 VAT1L USP11 KCTD13 ERCC6L2 LARS2 MRPL44 PSPC1 CAPRIN1 SMAD4 IFFO2 NOB1 DBI SRP19 SELENOW UBOX5 IKZF3 WARS2 SPAG5 BAMBI PMPCB TMEM68 RNF115
RPUSD4 GLB1L GEM ANKRD13C VWA8 CCDC82 KCNK5 ZNF23 ZNF577 DLL4 ITPR1 POLDIP2 RPL30 OIP5-AS1 MED18 GTPBP4

Gene set: TAF7 H1-hESC hg19
